# BAP1-related tumor predisposition syndrome

Organism: Homo sapiens
Source: GenCC gene-disease validity submissions

Genes (1):
- BAP1 (BRCA1 associated deubiquitinase 1): definitive (autosomal dominant, Ambry Genetics); definitive (autosomal dominant, ClinGen) PMID:21874000 PMID:21874003; strong (autosomal dominant, Genomics England PanelApp); strong (autosomal dominant, Labcorp Genetics (formerly Invitae)) PMID:603089 PMID:21874000; 2 more

Identifier: MONDO:0013692
